Organism: Homo sapiens
Source: Enrichr library Rummagene kinases
Set type: gene sets mined from supplementary tables of open-access papers
Resource: https://rummagene.com/

Genes (76):
- IL1R2 (interleukin 1 receptor type 2)
- IFNA8 (interferon alpha 8)
- STAT3 (signal transducer and activator of transcription 3)
- FN1 (fibronectin 1)
- IFNA6 (interferon alpha 6)
- IL12B (interleukin 12B)
- IFNA2 (interferon alpha 2)
- KEAP1 (kelch like ECH associated protein 1)
- EPO (erythropoietin)
- IL1B (interleukin 1 beta)
- CASP3 (caspase 3)
- CD44 (CD44 molecule (IN blood group))
- CXCR1 (C-X-C motif chemokine receptor 1)
- PTGS2 (prostaglandin-endoperoxide synthase 2)
- NOS2 (nitric oxide synthase 2)
- IFNA1 (interferon alpha 1)
- CRYL1 (crystallin lambda 1)
- EGFR (epidermal growth factor receptor)
- AKT1 (AKT serine/threonine kinase 1)
- MMP9 (matrix metallopeptidase 9)
- ANXA1 (annexin A1)
- TFF1 (trefoil factor 1)
- TLR9 (toll like receptor 9)
- VEGFA (vascular endothelial growth factor A)
- MIF (macrophage migration inhibitory factor)
- IFNA13 (interferon alpha 13)
- TNF (tumor necrosis factor)
- IFNA4 (interferon alpha 4)
- IGF1 (insulin like growth factor 1)
- ACTG2 (actin gamma 2, smooth muscle)
- TGFB1 (transforming growth factor beta 1)
- TGFA (transforming growth factor alpha)
- IFNG (interferon gamma)
- CXCL9 (C-X-C motif chemokine ligand 9)
- LAMB1 (laminin subunit beta 1)
- NFE2L2 (NFE2 like bZIP transcription factor 2)
- ITGB4 (integrin subunit beta 4)
- IFNA5 (interferon alpha 5)
- IFNA17 (interferon alpha 17)
- HMOX1 (heme oxygenase 1)
- MSH2 (mutS homolog 2)
- GAST (gastrin)
- IL4 (interleukin 4)
- RELA (RELA proto-oncogene, NF-kB subunit)
- SOD2 (superoxide dismutase 2)
- IL6 (interleukin 6)
- IL1RN (interleukin 1 receptor antagonist)
- IAPP (islet amyloid polypeptide)
- PPARG (peroxisome proliferator activated receptor gamma)
- IL10 (interleukin 10)
- ABCB1 (ATP binding cassette subfamily B member 1)
- MPO (myeloperoxidase)
- CDH1 (cadherin 1)
- VGF (VGF nerve growth factor inducible)
- SRC (SRC proto-oncogene, non-receptor tyrosine kinase)
- TST (thiosulfate sulfurtransferase)
- IFNA10 (interferon alpha 10)
- NOS3 (nitric oxide synthase 3)
- CSF2 (colony stimulating factor 2)
- IFNA14 (interferon alpha 14)
- SFRP2 (secreted frizzled related protein 2)
- IFNA16 (interferon alpha 16)
- IFNA7 (interferon alpha 7)
- PLA2G4A (phospholipase A2 group IVA)
- EDN1 (endothelin 1)
- ALDH2 (aldehyde dehydrogenase 2 family member)
- CAT (catalase)
- ELN (elastin)
- F2 (coagulation factor II, thrombin)
- MTHFR (methylenetetrahydrofolate reductase)
- IFNA21 (interferon alpha 21)
- ABCC2 (ATP binding cassette subfamily C member 2)
- TIMP3 (TIMP metallopeptidase inhibitor 3)
- NRG1 (neuregulin 1)
- DDIT3 (DNA damage inducible transcript 3)
- ADM (adrenomedullin)

Gene set: PMC9582754-Table1.XLSX-toxic Targets Of 5-FU-Unnamed 2 STK36
Study: PMC9582754
